Set: Synostosis of carpal bones
Species: Homo sapiens
Database: Enrichr library DisGeNET
Set type: genes associated with a disease
Resource: https://www.disgenet.org

Genes (14):
MAP3K7, NOG, PITX1, PAX3, BMPR1B, GDF5, APC, LRP4, BHLHA9, SMOC1, FGFR2, SALL4, HOXA13, FLNA
